GO term: ethanol binding
Species: Canis lupus familiaris
Database: Gene Ontology annotations
Description: Binding to ethanol, CH(3)-CH(2)-OH.
Identifier: GO:0035276
Parent terms: is a anion binding; is a alcohol binding
Aspect: molecular function
Evidence codes: IEA electronic annotation

Genes annotated directly (1):
- PRKCE (protein kinase C epsilon): enables, IEA
